Organism: Drosophila melanogaster
Source: FlyBase gene groups

Members (2):
- Erk7 (Extracellularly regulated kinase 7)
- nmo (nemo)

Gene group: Atypical mitogen activated protein kinases (MAPK-A)
Identifier: FBgg0000247
Parent terms: subgroup of Mitogen activated protein kinases (MAPK)
